# heart disease

Organism: Mus musculus
Source: miEAA, MNDR mature

microRNAs (16):
mmu-let-7i-5p, mmu-miR-126a-3p, mmu-miR-126a-5p, mmu-miR-126b-3p, mmu-miR-126b-5p, mmu-miR-133a-3p, mmu-miR-133a-5p, mmu-miR-146a-5p, mmu-miR-155-5p, mmu-miR-199a-5p, mmu-miR-21a-5p, mmu-miR-222-3p, mmu-miR-29b-3p, mmu-miR-34a-5p, mmu-miR-361-5p, mmu-miR-92a-3p
